Organism: Homo sapiens
Source: Rat Genome Database disease ontology annotations
Evidence codes: EXP inferred from experiment; IAGP association of genotype and phenotype

Genes annotated directly (1):
- SMARCB1 (SWI/SNF related BAF chromatin remodeling complex subunit B1): EXP from CTD; IAGP from ClinVar; IAGP from ClinVar PMID:10521299; 5 more | susceptibility, IAGP from OMIM

Disease: rhabdoid tumor predisposition syndrome 1
A rhabdoid tumor predisposition syndrome that has material basis in heterozygous germline mutation in the SMARCB1 gene on chromosome 22q11.
Identifier: DOID:0070618
Synonyms: Brain Tumor, Posterior Fossa, of Infancy, Familial; RTPS1
Parent terms: is a rhabdoid tumor predisposition syndrome
